RNA polymerase I general transcription initiation factor activity (GO:0001181)
Homo sapiens, miEAA, GO Annotations indirect mature

microRNAs (135):
- hsa-miR-1-3p
- hsa-miR-106a-5p
- hsa-miR-106b-5p
- hsa-miR-10a-5p
- hsa-miR-1197
- hsa-miR-122-5p
- hsa-miR-1233-5p
- hsa-miR-1275
- hsa-miR-1293
- hsa-miR-1296-3p
- hsa-miR-1343-5p
- hsa-miR-140-3p
- hsa-miR-142-5p
- hsa-miR-17-5p
- hsa-miR-18a-3p
- hsa-miR-191-5p
- hsa-miR-20a-5p
- hsa-miR-20b-5p
- hsa-miR-21-5p
- hsa-miR-216b-3p
- hsa-miR-24-3p
- hsa-miR-25-3p
- hsa-miR-26a-5p
- hsa-miR-298
- hsa-miR-30d-5p
- hsa-miR-3117-3p
- hsa-miR-3150a-3p
- hsa-miR-3175
- hsa-miR-3178
- hsa-miR-3179
- hsa-miR-3187-3p
- hsa-miR-32-5p
- hsa-miR-3202
- hsa-miR-328-3p
- hsa-miR-328-5p
- hsa-miR-329-3p
- hsa-miR-335-5p
- hsa-miR-342-3p
- hsa-miR-342-5p
- hsa-miR-3609
- hsa-miR-362-3p
- hsa-miR-363-3p
- hsa-miR-363-5p
- hsa-miR-3652
- hsa-miR-3657
- hsa-miR-367-3p
- hsa-miR-3680-3p
- hsa-miR-383-3p
- hsa-miR-3941
- hsa-miR-4284
- hsa-miR-4286
- hsa-miR-4426
- hsa-miR-4430
- hsa-miR-4475
- hsa-miR-4476
- hsa-miR-4481
- hsa-miR-4483
- hsa-miR-4486
- hsa-miR-4505
- hsa-miR-4508
- hsa-miR-450b-5p
- hsa-miR-4525
- hsa-miR-4529-5p
- hsa-miR-4640-5p
- hsa-miR-4647
- hsa-miR-4651
- hsa-miR-466
- hsa-miR-4662b
- hsa-miR-4664-5p
- hsa-miR-4665-5p
- hsa-miR-4672
- hsa-miR-4720-3p
- hsa-miR-4723-5p
- hsa-miR-4726-5p
- hsa-miR-4745-5p
- hsa-miR-4755-3p
- hsa-miR-4795-5p
- hsa-miR-4796-3p
- hsa-miR-4804-3p
- hsa-miR-484
- hsa-miR-491-5p
- hsa-miR-5010-5p
- hsa-miR-507
- hsa-miR-519a-3p
- hsa-miR-519b-3p
- hsa-miR-519c-3p
- hsa-miR-519d-3p
- hsa-miR-526b-3p
- hsa-miR-548ah-5p
- hsa-miR-557
- hsa-miR-5589-3p
- hsa-miR-5590-3p
- hsa-miR-5692a
- hsa-miR-5698
- hsa-miR-5787
- hsa-miR-589-3p
- hsa-miR-603
- hsa-miR-608
- hsa-miR-6124
- hsa-miR-625-5p
- hsa-miR-647
- hsa-miR-6508-3p
- hsa-miR-6511a-5p
- hsa-miR-6716-5p
- hsa-miR-6737-5p
- hsa-miR-6742-5p
- hsa-miR-6745
- hsa-miR-6747-5p
- hsa-miR-6748-5p
- hsa-miR-6756-5p
- hsa-miR-6763-5p
- hsa-miR-6766-5p
- hsa-miR-6783-5p
- hsa-miR-6798-5p
- hsa-miR-6809-5p
- hsa-miR-6812-5p
- hsa-miR-6819-5p
- hsa-miR-6825-5p
- hsa-miR-6842-3p
- hsa-miR-6870-5p
- hsa-miR-6871-5p
- hsa-miR-6876-5p
- hsa-miR-6878-5p
- hsa-miR-6885-5p
- hsa-miR-7-5p
- hsa-miR-7111-5p
- hsa-miR-760
- hsa-miR-7845-5p
- hsa-miR-7977
- hsa-miR-8064
- hsa-miR-8485
- hsa-miR-92a-3p
- hsa-miR-92b-3p
- hsa-miR-93-5p
- hsa-miR-939-5p
